Organism: Homo sapiens
Source: Harmonizome dataset GeneSigDB Published Gene Signatures
Set type: PubMedID
Association: gene-PubMedID associations by PubMedID of publication reporting gene signature
Measurement: association by data aggregation

Genes (23):
- ACTA2 (actin alpha 2, smooth muscle)
- ANGPT2 (angiopoietin 2)
- BDNF (brain derived neurotrophic factor)
- CDKN2C (cyclin dependent kinase inhibitor 2C)
- CHL1 (cell adhesion molecule L1 like)
- COL15A1 (collagen type XV alpha 1 chain)
- EDNRB (endothelin receptor type B)
- ESR1 (estrogen receptor 1)
- FGF2 (fibroblast growth factor 2)
- HEPH (hephaestin)
- LAMA4 (laminin subunit alpha 4)
- MCTS1 (MCTS1 re-initiation and release factor)
- MYH11 (myosin heavy chain 11)
- NET1 (neuroepithelial cell transforming 1)
- NID2 (nidogen 2)
- NRCAM (neuronal cell adhesion molecule)
- OGN (osteoglycin)
- SERPINI1 (serpin family I member 1)
- SFRP1 (secreted frizzled related protein 1)
- STAR (steroidogenic acute regulatory protein)
- VWF (von Willebrand factor)
- WNT2B (Wnt family member 2B)
- ZFPM2 (zinc finger protein, FOG family member 2)

Gene list: 15489895-Table5
Study: PMID:15489895
Link: http://genesigdb.org/genesigdb/signaturedetail.jsp?signatureId=15489895-Table5
